# HP_HIGH_ANTERIOR_HAIRLINE

Organism: Homo sapiens
Source: MSigDB 2026.2.Hs, Human Phenotype Ontology

High anterior hairline. Distance between the hairline (trichion) and the glabella (the most prominent point on the frontal bone above the root of the nose), in the midline, more than two SD above the mean. Alternatively, an apparently increased distance between the hairline and the glabella. [PMID:19125436]

Members (89):
- ADARB1 (adenosine deaminase RNA specific B1)
- ADNP (activity dependent neuroprotector homeobox)
- ALX1 (ALX homeobox 1)
- ALX3 (ALX homeobox 3)
- AMOTL1 (angiomotin like 1)
- ANKRD17 (ankyrin repeat domain 17)
- ARID2 (AT-rich interaction domain 2)
- ATP6V1B2 (ATPase H+ transporting V1 subunit B2)
- BICRA (BRD4 interacting chromatin remodeling complex associated protein)
- BORCS8 (BLOC-1 related complex subunit 8)
- CCNK (cyclin K)
- CDH1 (cadherin 1)
- CLCN3 (Cl-/H+ antiporter 3)
- CPLX1 (complexin 1)
- CTBP1 (C-terminal binding protein 1)
- CWC27 (CWC27 spliceosome associated cyclophilin)
- DEAF1 (DEAF1 transcription factor)
- DHX30 (DExH-box helicase 30)
- DLX4 (distal-less homeobox 4)
- DPH2 (diphthamide biosynthesis 2)
- EBF3 (EBF transcription factor 3)
- EFEMP1 (EGF-like fibulin extracellular matrix protein 1)
- EFNB1 (ephrin B1)
- ELFN1 (extracellular leucine rich repeat and fibronectin type III domain containing 1)
- ERI1 (exoribonuclease 1)
- FAT4 (FAT atypical cadherin 4)
- FGD1 (FYVE, RhoGEF and PH domain containing 1)
- FLNA (filamin A)
- GDF11 (growth differentiation factor 11)
- GMPPA (GDP-mannose pyrophosphorylase A)
- GNB2 (G protein subunit beta 2)
- GTPBP1 (GTP binding protein 1)
- GTPBP2 (GTP binding protein 2)
- H1-4 (H1.4 linker histone, cluster member)
- H4C5 (H4 clustered histone 5)
- HEATR3 (HEAT repeat containing 3)
- HS2ST1 (heparan sulfate 2-O-sulfotransferase 1)
- HYOU1 (hypoxia up-regulated 1)
- IFIH1 (interferon induced with helicase C domain 1)
- INPP4A (inositol polyphosphate-4-phosphatase type I A)
- JARID2 (jumonji and AT-rich interaction domain containing 2)
- KCNH1 (potassium voltage-gated channel subfamily H member 1)
- KDM1A (lysine demethylase 1A)
- KDM6B (lysine demethylase 6B)
- LETM1 (leucine zipper and EF-hand containing transmembrane protein 1)
- LMX1B (LIM homeobox transcription factor 1 beta)
- LRP2 (LDL receptor related protein 2)
- MDGA2 (MAM domain containing glycosylphosphatidylinositol anchor 2)
- MED12 (mediator complex subunit 12)
- MED16 (mediator complex subunit 16)
- MEIS2 (Meis homeobox 2)
- MID1 (midline 1)
- NELFA (negative elongation factor complex member A)
- NOVA2 (NOVA alternative splicing regulator 2)
- NSD1 (nuclear receptor binding SET domain protein 1)
- NSD2 (nuclear receptor binding SET domain protein 2)
- PEX1 (peroxisomal biogenesis factor 1)
- PEX6 (peroxisomal biogenesis factor 6)
- PIGA (phosphatidylinositol glycan anchor biosynthesis class A)
- PIGB (phosphatidylinositol glycan anchor biosynthesis class B)
- PIGG (phosphatidylinositol glycan anchor biosynthesis class G (EMM blood group))
- PIGK (phosphatidylinositol glycan anchor biosynthesis class K)
- PPP1CB (protein phosphatase 1 catalytic subunit beta)
- PPP1R13L (protein phosphatase 1 regulatory subunit 13 like)
- PRKD1 (protein kinase D1)
- RALGAPA1 (Ral GTPase activating protein catalytic subunit alpha 1)
- RERE (arginine-glutamic acid dipeptide repeats)
- RMP64 (ribonuclease MRP subunit p64)
- SATB1 (SATB homeobox 1)
- SETD2 (SET domain containing 2, histone lysine methyltransferase)
- SIN3A (SIN3 transcription regulator family member A)
- SLC26A2 (solute carrier family 26 member 2)
- SLC35C1 (solute carrier family 35 member C1)
- SLC9A7 (solute carrier family 9 member A7)
- SMO (smoothened, frizzled class receptor)
- SOS1 (SOS Ras/Rac guanine nucleotide exchange factor 1)
- SPECC1L (sperm antigen with calponin homology and coiled-coil domains 1 like)
- SPEN (spen family transcriptional repressor)
- STAG2 (STAG2 cohesin complex component)
- STT3A (STT3 oligosaccharyltransferase complex catalytic subunit A)
- SYT1 (synaptotagmin 1)
- TBL1XR1 (TBL1X/Y related 1)
- THOC6 (THO complex subunit 6)
- TWIST1 (twist family bHLH transcription factor 1)
- UGP2 (UDP-glucose pyrophosphorylase 2)
- WNT4 (Wnt family member 4)
- ZC4H2 (zinc finger C4H2-type containing)
- ZFX (zinc finger protein X-linked)
- ZRSR2 (zinc finger CCCH-type, RNA binding motif and serine/arginine rich 2)

Exact source: HP:0009890
